# Histamine H1 Receptor Activation

Organism: Mus musculus
Source: SMPDB, Enrichment Map gene sets
Note: members projected from human orthologs

Genes (8):
Gnaq, Gnb1, Gng2, Hrh1, Itpr1, Nfkb1, Plcb1, Prkcb

Identifier: SMP0063452
